# protein localization to ciliary transition zone

Organism: Mus musculus
Source: Gene Ontology annotations
Aspect: biological process
Evidence codes: IBA biological aspect of ancestor; IEA electronic annotation; IMP mutant phenotype; ISO sequence orthology

A process in which a protein is transported to, or maintained in, a location within a ciliary transition zone.

Genes annotated directly (8):
- Tmem107 (transmembrane protein 107): involved in, IMP (has input Tmem231; has input Tmem237) PMID:26595381; IBA
- Tctn2 (tectonic family member 2): involved in, IMP (has input Tmem80) PMID:26982032; IBA
- Nphp4 (nephronophthisis 4 (juvenile) homolog (human)): involved in, IBA
- Cplane1 (ciliogenesis and planar polarity effector 1): acts upstream of or within, IMP PMID:25877302
- Mapk15 (mitogen-activated protein kinase 15): involved in, IEA; ISO
- Cc2d2a (coiled-coil and C2 domain containing 2A): involved in, IMP (has input Tmem80) PMID:26982032; IBA
- Cc2d2b (coiled-coil and C2 domain containing 2B): involved in, IBA
- Tctn1 (tectonic family member 1): involved in, IMP (has input Tmem80) PMID:26982032; IBA

Further genes annotated to more specific terms (1):
- Spata7 (spermatogenesis associated 7)

Identifier: GO:1904491
Synonyms: protein localisation in ciliary transition zone; protein localisation to ciliary transition zone; protein localization in ciliary transition zone
Parent terms: is a protein localization to cilium
Child terms with annotated genes: protein localization to photoreceptor connecting cilium (1)
